# NR2F2_MCF-7_hg19_1 (part 2 of 2)

Organism: Homo sapiens
Source: Harmonizome dataset ENCODE Transcription Factor Binding Site Profiles
Set type: transcription factor binding site profile
Association: gene-transcription factor binding site profile associations by binding of transcription factor near transcription start site of gene in cell line
Measurement: transcription factor DNA-binding by ChIP-seq

Genes, continued:
PPP6R3, ECPAS, MORN2, PHF5A, DSCR4, CXXC4, CCNB1IP1, CAST, CTDSP1, BLOC1S1-RDH5, COMTD1, ERN1, MIR1252, PRKAG2, SOAT1, EHD1, PFKM, SERPINE1, TEN1-CDK3, TARS1, MAF, GOLT1A, POLR2L, AFG1L, B4GALNT2,
FAM131A, ITIH2, GATAD2B, TPT1, YWHAZ, PEX14, KCNF1, ZNF768, PDSS2, PDS5A, DCUN1D3, TCF25, TPRA1, PKIG, ANKRD13D, ZNF771, CFAP97D1, MEF2D, DSC2, BICDL1, NCAPG2, AK4, CREB3L4, ATP5F1E, TIGD1,
MBP, CHP1, TUBGCP3, MIR3648-1, RBM19, MRPL2, ELMO3, ASB7, SCRN3, TP53INP1, GMEB2, MATR3, BFSP1, FADS1, TGFA, NANP, PDP2, ZNF252P, FBXO32, SPAG17, BMP8B, PMS2, ERI3, HERPUD2, UBR4,
TRAPPC9, TMA7, ACP2, HSPB1, SRF, LOC642852, TNFRSF12A, CREB3, SLC46A1, SNRPA1, C15orf40, ARHGAP32, DKFZP434A062, GPN3, SNORD55, EBAG9, USP53, C19orf73, GPSM1, TPRKB, TUBB4B, SLMO2-ATP5E, ANKRD35, MPST, ZNF718,
NFATC4, PAPOLA, TNFRSF10A-DT, ZSCAN31, PTH1R, SUCO, UPK1A, RBBP5, ACTL10, LINC00479, CHPT1, S100A11, SLC17A9, USP3, VIRMA, POLR3C, MEMO1, MIR210, EPB41L1, ZNF268, E2F1, FRS2, CEBPB, LSM1, TMPRSS11E,
LOC728613, CTNNA1, MIRLET7E, CFAP77, VCPKMT, LOC283440, CYREN, CRYBG2, S100A10, ESRP2, ARIH1, TRIM62, ZNF337, SMIM14, MDH2, FER1L4, UQCC4, ALKBH3, DICER1, PRXL2A, PP14571, TRAPPC10, TMEM135, SKP1, KCNJ18,
ENTPD6, NAA10, KRT80, TBC1D9, PLPP2, RNF207, SLC30A9, UPP1, IFNGR2, ANKRD28, ZDHHC4, TARP, ZNF252P-AS1, WEE1, TBC1D16, CARD19, FLII, AHCY, ESRP1, TMEM37, MNMIP1, L1CAM, GREB1L, NSUN5, BIRC7,
LOC728739, MYO1B, OPA1, FREM2, TTC23L, KIF22, GPR107, RNF34, WWTR1-AS1, NR2C2, CCNT1, DDIT4, MGST2, TBKBP1, ZCCHC8, UBALD2, ZNF572, ARMC10, KIF26A, RAB5B, SIGLEC5, ZNF367, MEF2B, FBF1, MYO5B,
CALCOCO2, TPM3, DUSP2, RBM18, DBI, RBM47, DDX1, MIR3613, CCDC78, VAMP2, ABHD18, ABCF3, FANCC, GPATCH8, ILDR2, ACOT8, ZC2HC1C, CEBPZ, AP1M1, MIR3191, SEC24B, H1-2, THEM6, PITPNM1, TRIM6-TRIM34,
DCAF5, ZC3H4, SNORD12B, CZIB, AAK1, OTOR, MIR22HG, ENTPD2, TMEM263, GPX4, FBXO24, PARPBP, KMT2E, EIF2B4, CEP135, ZNF507, CNDP1, PGD, GCNT2, KLHL21, SNAP25, TMEM131L, ATF7IP, UBE2D1, STN1,
BNC1, LOC100130264, BLTP3B, ULK1, TMBIM4, TMEM79, CXCL9, DYNLT1, B3GLCT, DCAF4, DLX1, XPOT, PPP1R13B, BOLA3-DT, EXOSC4, FAAP100, EIF1, PRKCH, SERP1, CPSF4, REL, YAP1, MIR484, SLC39A13, MIR4690,
SLC43A2, NDUFB9, LOC647323, C2CD4D, SCARNA6, ZYG11A, CCDC88C, ADO, PREP, TMTC2, LOC100272217, ZNF148, TSC22D2, GUSBP11, PTGES2, SRP14, APOM, NCKAP5L, AQP5, OLR1, PKP2, CTBP1-DT, IL40, LOC283299, CLPTM1L,
LARP4, AGMAT, XIAP, B3GNT6, ARHGAP10, CFAP206, ULK3, VPS13C, VRK2, ABTB2, TNK2, HDAC7, MSH3, NPC1, ALDH7A1, DHCR7, VAMP3, PNMT, DUS4L, AASS, HOOK1, OCEL1, RHOBTB3, AGAP3, UMPS,
ZNF639, NBEA, FBXO21, GCLC, MIR4269, DLD, ADRM1, SELENOI, TWF2, CLDN9, LETMD1, MIR4515, LRRFIP2, ZNF619, DMAC1, NTHL1, MTMR14, DNASE1, MNT, ELOVL6, PRKN, KLHDC9, CABLES2, LRP6, NCOR2,
CMTR2, EVPLL, ZNF239, GSAP, HSD17B14, DKK1, CCRL2, HEXA-AS1, PSMC3IP, C22orf39, CATSPER4, FBXO30, ARHGEF16, MTDH, DDIT3, SHTN1, WDR27, SEZ6L2, LOC100287846, KLHL36, SLC25A45, CCNC, ERRFI1, PRKDC, ST20-MTHFS,
TCEA2, ASIC3, ATP6V1A, PRR15, DUS1L, ATG14, SACK1F, PSCA, MIR4513, KDM5A, GPT, FOXD2, PSMD9, MAP4K5, NAGLU, RFX3, CLUL1, GLG1, COX4I1, VPS9D1, LOC100288181, CHMP5, SHOX2, ZNF687, MX1,
PPP3R1, CDC42EP1, FGFR2, MAPK9, ATP5PB, YWHAH-AS1, C14orf132, SCARNA2, ALDH1A3, RBM25, CCL16, TMEM127, GRK6, DAGLB, BMS1, CKS1B, ZBTB7B, ATOSB, BRD9, TENT5B, EIF4E2, SPTSSB, UBQLN4, LOC253573, ZNF488,
CST6, MRPL46, NR1D2, STK11, ERGIC1, THOC7, ELP3, ADSS1, H1-10, GGCX, EP400, SLC20A2, DIP2A, RNF223, ISCA2, DMPK, MFSD1, RNF135, RPS14, ISCA1, LDB3, SNHG32, FOS, DPP7, FRMD6-AS1,
FZD8, UEVLD, CEP57L1, SCD, NOCT, H2AP, MRM1, HNRNPF, MIR4648, LGALS1, SERTAD4, ANP32A, CHKB, LLGL2, SERPINB9, PGAM5, SPIRE1, PIK3R1, ZC3H10, UQCC6, MGAT4B, TEC, AFF4, LOC100131691, DICER1-AS1,
MED9, JKAMP, SLC16A5, GNA13, LOC399715, PHAX, LGALS8, DPAGT1, CDC42EP2, ZNF584, YTHDF3, ZBTB40, LSMEM1, RPRM, WWC1, MIR760, ZNF518A, ZNF775, PAOX, JADE2, PCID2, LOC100132111, KLHL42, ZG16B, SLIRP,
GAS2L1, HHATL, XKR8, MIR3621, ZNF276, PRAP1, SRCAP, TMEM62, SCAF11, DOCK8, SLC38A10, CYP26A1, HAR1B, MRC2, ARPC1B, NACA, TAGLN2, TRPC4AP, CIPC, LRRC37A5P, CYP3A43, NFE2L2, FSTL4, SIX2, C11orf86,
BCL2L11, SDHAF4, TEAD3, H2AC8, GLRX2, TMEM11, KLLN, ME3, SOCS3, IRF2, LSR, LOC284080, KANSL3, TMOD3, ANK1, NGB, PPP4R3A, ZNF837, SHARPIN, SHISA9, SLC38A1, NFX1, ARFGAP2, ROM1, CLDN4,
NDUFS7, CRACR2B, SLFN11, LOC100288748, MOB3A, LRRC8A, BACE2, SCML1, MACIR, MIR4295, BCL6, RNF180, MYADM, TTC21B, NFIA, SPR, KRT8, IL24, SYNM, EIF1B, PHLDA2, ZNF567, EPCAM, LRRC41, MBD6,
ZNF354C, IGFBP6, CSTB, PHF10, ELOVL1, ANKIB1, SRP72, HEYL, TJP1, LYPD6B, CCN5, HAGHL, COMMD5, LOC100128164, CCDC69, HNRNPH1, MTG1, S100A2, SPRED1, TRAPPC12, KLC2, LRATD2, IQCK, SERTAD4-AS1, DPP9,
PTGES, MIR375, MIR203A, ZNF200, MIR4530, SNORD18A, BAG4, MSRB2, RAB10, SORT1, POGLUT3, CCNDBP1, CDIN1, DIMT1, UQCRH, HEY2, MSL2, RCCD1, NXT1, ARIH2, HSD17B11, MIR554, VDAC2, RMI1, ZNF503-AS1,
TOB1, OXSR1, LNPK, ZNF446, SOWAHB, PMAIP1, KIAA0930, TBR1, ADAT2, MIR4311, ATP10D, SAXO2, TBX6, ZNF747, PGGT1B, MET, CDK1, SIM2, SYNJ2BP-COX16, ECHS1, DLAT, RHBDD3, LAPTM4A, COG1, HID1,
DTYMK, PRSS27, UBE3D, RALB, MTCH1, PPP1CB, INPP5K, TCP1, KDM5B, EPN3, RRAS, DUSP23, CIB1, DERA, STBD1, RGL1, PRECSIT, PROM2, CEP76, TLCD1, DTNA, SNAP29, SAMM50, PRR34, PCBP1,
TESMIN, TBC1D8, M6PR, HACL2, PHF7, ARMH1, RNF20, ELOVL5, DNAAF2, LZIC, RGP1, C1orf174, NAA35, ARHGAP12, PTCD2, C5orf63, SCAF1, TRIO, PEX13, PLBD1, MOCS1, RFC5, RHOF, GBA2, ARL2BP,
SF3A3, SANBR, NAB2, TOM1, MIR4761, ZBTB42, RAB15, ENTPD8, POLR2D, CTBP2, APPL2, TMEM205, CDK13, ANKRD18A, MIR33B, CCDC9, YBX2, CHST15, P2RX7, RNF213, NFATC3, UPK2, UBE2G1, ME1, ZNF544,
CDK18, POLD3, S100A1, ZNF805, CHD7, IQCE, HSD3B1, H2AC15, GNPNAT1, RNF144B, RAB17, BIRC5, ANLN, QARS, SLC22A4, TRAK2, DNAJC16, LSM14A, FOXN1, KLK6, GALT, PPP1R7, AHSA2P, GLUD1, UFL1,
PPP1R3C, HEMK1, MIR3928, SERINC4, MBOAT1, ADPRM, HYOU1, UBE2V2, MLST8, RFX1, MAN1A2, CLPX, EDEM1, PUM2, UBC, YWHAH, TMCO6, OR4S1, MIF4GD, IL38, CLCN6, HES1, CTSD, ANG, WDSUB1,
PLOD3, TSPAN4, DLX3, SMG5, TSEN54, RBL2, BCL7A, ACSS2, LYPLA2, LINC00111, TACO1, UQCR11, CDH24, LIN54, SRRD, KIAA1191, LAMTOR5, CFAP91, LINC01555, MRRF, LAMA5, KGD4, MTRES1, SLC25A36, RNASET2,
POLDIP3, TKT, PLEKHG3, MIR4793, MIR125A, EDC4, NIPSNAP2, SCO2, SYNJ2, MAP3K8, ITPKA, SMAD7, LMCD1, ZHX1, MIR602, ANKRD16, ARHGEF39, MACROH2A1, SULF2, ZNF750, TGM1, FIGN, KICS2, MID1IP1, COLEC12,
BRF1, DNAJC5B, TNFRSF10A, TTC32, HCFC1R1, SLC25A19, HSPB8, INTS14, BMP6, NRCAM, NR2F2, HINT2, ZNF767P, PKP4, AGAP11, PDCL3, PYGO2, FAM216A, SYNE4, MYB, ESRRA, COX7C, GEMIN7, MRPS28, PAM16,
LOC100130880, CD276, LRP10, MIR4669, ADAM8, MLXIP, DUSP6, ITGB4, TACSTD2, SCNM1, ANKRD18DP, MTFP1, GLIS2, RTF2, ZNF606, ATG4D, MTUS1, GYG1, ARL14, SKA1, MIR4287, CCNE2, RSAD1, KPNA7, ZNF77,
LARP1B, FLNB, MBTPS1, ZNF672, ATXN7, GDPGP1, ECEL1P2, MAFA, BZW2, CS, ZNF354A, NFKBIA, ZNF853, BARHL1, MIR4526, SNX3, GGT6, ZNF823, ARL4A, POLR2A, MGAT1, FAAP24, DDAH2, TPPP, HNMT,
BIRC6, RYK, MIR22, ARMH3, BAIAP2L1, TEX264, WTAP, CCNT2, ASCC2, PA2G4P4, VHL, AHI1-DT, SNORD38A, PTTG1IP, UBL4A, CCDC59, PPIL2, ATL3, SLC4A2, ITGB2, CRABP2, VPS53, H6PD, POLR3A, LYRM1,
EMG1, NIT2, MIR3666, TELO2, ATG2A, ARSJ, SNORA57, MTHFD1L, NCCRP1, CSAD, GOLIM4, UQCR10, GATA6, TAF1A, CD164, ETV2, ZCWPW1, IRGQ, PHKA2, SYCE3, PABPC4, SLC2A6, STX1A, CD55, TIMM17A,
CCNI, USP36, NOL7, PUS1, DSTYK, GOLGA2, GSPT1, DENND4A, MEIG1, TCOF1, RGS10, MIR205, PRELID3B, ERBB3, TOP2B, DNAJC19, TMEM41B, FBXW7, UNKL, TSSK3, KAT6B, SNORD104, C2CD5, ANXA9, MIR4453,
CLCN7, CD14, FAM185A, ERLN, PARP12, BATF, ANXA6, SELENOP, GSTO1, IRX2, PRICKLE3, METTL25, ADD1, MIPOL1, NHLRC4, CTNNBL1, RBPJ, FUBP3, HSF4, PARP6, UBALD1, CLEC4C, CAND1, FAM43B, INPP5E,
ZNF296, BCAM, SMARCD1, PRPF38B, TRERF1, KIF21B, ADARB1, COMMD2, EFCAB10, RNF166, BTBD1, PLIN2, KIAA1671, ASPSCR1, PARD6B, RPP25, PCNA, PCYT1A, GADD45GIP1, CSKMT, BIK, TPM2, MIR4328, PTCD1, EARS2,
ORAI3, GRK2, CCSAP, CABLES1, SLC61A1, ZMAT5, ARIH2OS, ACSF3, DHX35, NDUFA10, NDST2, COX19, SNORD48, ANKRD22, MIR4453HG, ZSWIM6, RNF115, DSTN, LYSMD3, PTPN18, DSN1, STK3, HMCES, MYBPC2, CHMP4B,
BCAP29, HEATR5A, CLUH, ASAH1, TIMM8B, VTI1B, MCUB, NKX2-8, VAMP5, GOLGA4, INSM1, AP4M1, SPRY2, EPHA4, MATN2, TFF3, HEBP2, DYRK2, SH3GLB2, SUCLG1, DNASE1L1, PLCD3, ICMT, RBM15B, SLC37A3,
PITRM1, SNX7, WFDC13, TM4SF4, CTDSP2, AIFM2, ZNF394, BLVRB, RNFT2, ITPKC, SSBP2, ZNF783, NUP37, LINC02870, RUSC1-AS1, PBRM1, TUBB2B, KIFBP, MIR1908, NRAD1, SLCO3A1, C1orf162, ENTPD5, MIR4725, CIBAR1,
SNAPC2, ZNF786, RASD1, THBD, RPAP3, SLX4IP, MRPS33, HMGA1, CD8A, ZNF318, CAVIN1, SCRN2, FDX1, CTSL, SNX13, SAR1B, MAPK3, ZNF664, DGAT1, SUCLG2, SDR39U1, INTS10, BHLHA15, AK2, USP16,
RASA1, TMEM268, EIF2B5, UPK3B, ARHGEF28, RASEF, NDUFS6, GNRHR2, SLC2A4RG, MROH7, CAPN9, ALLC, SEPTIN2, TMEM105, SNORD2, PIGZ, HIC1, IRX6, MRPS17, EMX1, FAM201A, SPIN1, TOP6BL, LCA5L, PTDSS2,
GMIP, RANBP17, ZHX1-C8orf76, LMNTD2, TRAF2, PRMT2IP, CORO2A, S100A9, NDUFC2-KCTD14, BCL7C, CHMP1A, HDDC3, ADPGK, MEX3A, SOCS1, VAV2, ACOT4, DCK, NAALADL2, C1orf35, SKIDA1, EXOSC7, RGL2, PAPLN, PSMD5,
RPPH1, R3HCC1L, MSANTD3-TMEFF1, RINT1, PRTG, CHMP2B, NRG4, MIDN, CLIC4, NMNAT1, SDC1, CNOT2, MIR7-3, MTFR1L, DCBLD1, CLN3, KRT13, NPC2, SCAP, ZNFX1, SERPINB1, C19orf33, LRRC49, FERMT2, SH2B1,
TRPM7, CHRNA4, B4GALT4, PRR14L, GTF2E2, FAM3C, DENND5A, ZFR, MIR4642, CAMK2G, CALCR, COX17, PHF2, MCIDAS, N4BP2, TMEM250, PGM2, MIA2, NEK2, TLN2, CELSR3, ZNF503, ACP6, PARP2, LATS1,
SNRNP200, ODAD3, SLK, LRRC58, LZTS2, BCAR1, ADHFE1, GOT1, ZNF513, ASCC3, MIR4734, RHOT2, HPD, AFAP1, KATNA1, OSBPL5, CDCA4, TTLL11, GATD3, RELA, ATL1, DTL, KCNK15, SYCP2, MIR563,
RAB25, LOC344967, RBM43, ZNF48, SEPTIN9, SNORD24, NT5DC3, USP45, C11orf71, ENOSF1, RINL, REXO4, MIR3935, CDKN1B, SPIRE2, LFNG, ASXL1, HMGN3, DMXL1, ISM2, P2RX4, NTAN1, ADAMTSL4, PHLDB3, AGR3,
ANKRD50, ZNF517, UBE2K, SHMT1, RAD9B, ZNF320, ACAA2, RASA4CP, ERI2, UHRF2, MIR589, SMARCD2, SLC51B, GARIN2, CA12, BZW1, MDK, CCNL1, CACNG7, EIF4A2, EXOC2, USPL1, MIR4792, FBXL13, IDI1,
SPRYD3, CREM, THAP1, FKBP7, TP53TG5, NFYC, CPLX2, DECR2, TFAP2C, C2orf76, RNASEH1, H2AC6, PXMP4, SCRIB, PNPLA7, NUP43, PKNOX1, MCC, ERCC6, CACNG4, ZBTB21, BIRC2, DZIP3, TMEM253, AFF1,
PANK2, ABCG2, FUT4, VDAC3, NECAB3, CREB3L1, PILRB, TWNK, SH3GL1, PRSS22, IK, SCFD1, ARPC5L, ST20, MIR23A, HOOK2, LMNA, ZC3H15, BOLA3, SMIM20, KIF21A, LRP1, KRTAP2-1, RAB11FIP1, NEAT1,
SP3, ZNF468, MRPS15, FNDC3B, ST6GALNAC2, ALS2CL, SCAND1, MTF1, MCRIP2, TMBIM6, ESYT3, DNAJC27, ATXN2L, CACNA1G, UGT1A6, TRIM34, EFCAB14, SETD4, PLCH2, CLEC16A, INSM2, PDCD10, GGCT, SLC52A2, PSMD8,
CYP27A1, TMEM107, RAB3D, FXYD7, NHLRC3, ITGA2, LOC643770, ARK2N, ZKSCAN5, PAQR4, ZSCAN25, ZNF274, PPP1R13L, MPV17L2, EPOR, SUCLA2, APOA1, SIX4, NBR1, MTMR10, ZNF317, DHRS7, AKAP10, DRAM2, THUMPD3,
CYRIB, ABCB10, CENATAC, TPCN1, UTP15, GLUL, NT5E, RAB40C, SERPINB6, NDE1, KREMEN1, NAPB, SLC25A51, DANCR, CIAO3, NR1H3, RXFP4, ACO2, TIMCC, PRDM15, ZNF438, ACTR3C, PM20D2, C1S, SRSF3,
RBBP8NL, GAB1, C15orf61, SIPA1, EXOC5, SCML2, DNAAF1, ERN2, DRC8, KRT4, ZKSCAN2, CIB3, NDUFA11, LSM14B, SMARCAD1, GRPEL1, RETREG1, AASDH, WDR81, BCL7B, HIRA, ZNF414, INSIG1, MFN2, SLC30A4,
SYVN1, PPP1R12B, PARL, CDC42BPG, PPOX, NTMT1, ABHD8, RNF44, ZNF25, ANKRD63, MIR3655, SMIM5, TTI2, CARINH, LHB, SYNCRIP, TCP11L2, KANK2, HECTD4, SFMBT1, PTGR1, SMPD2, TMT1A, LOC554223, CHRNB4,
KCTD18, WWC2-AS2, DOCK8-AS1, DNASE1L3, RAI14, FXR1, GLS, MLPH, PANK3, EFNA4, RMDN1, METRNL, TMEM43, MAP1LC3B2, SNAI3, CBR3, PPP1R26, PYM1, SIRT5, SIK3, CIP2A, NAA40, NOX3, EIF2A, SULT1A2,
PNRC1, MAN1C1, CIMIP2C, GPRC5A, LIF, CNR1, FAM184A, SCARNA27, OLMALINC, PLAUR, TP53, CYP20A1, DGKD, NR4A3, ABHD17B, CHDH, LOC100289561, MIR4429, ZNF23, PTPN4, NCAPD3, ZFAND5, SCAMP4, ZNF354B, KIFAP3,
ASNS, RARG, ZNF764, RBM17, PHYH, LOC100130417, ATP1A1, ALOX15P1, MISP, ADGRF3, ZNF706, OCLN, ANKAR, MIR3175, RFK, VEGFC, LOC401052, AMIGO1, DSCR8, PROSER1, SPAG7, LRRN2, N4BP3, ABRACL, HR,
ATXN1L, VPS13A, AMOTL2, EIF4ENIF1, PLS3, TDRD9, CITED2, PABPC1, MFSD2B, KRIT1, EPAS1, C11orf68, POLD1, THOC2, FBXO31, EP400P1, FBXW4, CEBPA, KRTAP3-1, PPARG, IQGAP2, LOC113230, NDUFA3, SETD2, AURKAIP1,
AACS, MAZ, SLC25A20, CLDN2, C3orf18, DNM2, NUBP1, CADPS, ADPRH, ORAI1, RNF130, PNRC2, IER5L, CSTF1, TNS1, TNS2, CTNS, CAPS2, DMAP1, ELF3, LOC731424, WWP2, PMM2, KCNB1, RALGDS,
HYAL2, INTS15, EPS15, HERC5, ABCB7, ANGPTL1, HIKESHI, MIR550A1, TIGD4, CNOT8, TAFAZZIN, LOC100287944, ALKBH7, SEMA6A, CDC42EP3, LPP-AS2, ANAPC2, EIF2AK3, PNPLA3, ZFP91, TMEM186, ZNHIT1, DGLUCY, CUX1, MED18,
BAG2, GMNN, RUFY1, LY6E, STK17A, COPS6, LOXL1, IMPA1, OSBP, ZC3H8, A2ML1, MRI1, EPS8, ZNF263, PFN1, CILK1, SPRING1, JCAD, STYXL1, SSH3, TRIP12, RND3, PAH, PPDPF, SAP18,
BPIFA4P, ANKRD46, SEMA4B, TDRD5, GLI4, MGP, UACA, FZD1, LRCH4, MTSS1, PEX39, ENO3, ZFYVE21, ABHD4, XRCC3, LIMS1, TMPRSS11F, ALAS1, MREG, GOLGA7B, BORCS5, LOC100505478, CAB39L, URB1-DT, TMEM201,
CTR9, PSMD7, YIPF2, MIR4258, CYP2S1, TRAF3IP2-AS1, CDH26, MIR191, RP9P, TSPAN7, IMMP2L, AOPEP, CRELD1, NAA50, ZNF576, ANKRD1, GARRE1, TCIRG1, ZBTB2, SFXN2, SMS, BTG1, ANKRD40, GAS2L3, NLRP1,
HYI, AUP1, MYZAP, MIR4664, MIR3150A, ZDHHC23, PDXK, FYB2, MTHFS, FUCA1, ZNF436, CPA3, MRPL44, CRK, SOS1, HYPK, HBQ1, SLC19A1, COQ8B, ZNF335, IZUMO4, CYSTM1, GAN, EFNB3, PCBP1-AS1,
TCAF1, MRS2, ALG2, TMEM53, FHIP2B, AKTIP, PIM1, WIPF2, MSI2, CRELD2, H2AC21, MOB4, ADCK2, SDHAF1, CDKN2B-AS1, JUNB, BMS1P4, APOO, MARK3, CTNNB1, GRHL2, FBXO7, TMPRSS4, MRPL4, MED13L,
ZNF319, DPP3, DCUN1D2, EPHA2, SLC25A35, MOV10, MT2A, OXA1L, GLTP, FLJ42351, HADHB, TMCO4, MIR548AD, CCDC9B, CFAP20DC, ITGB8, TRIP13, SUN2, SETD9, LOC285484, ANGEL1, ABCC3, TRMT2A, CPZ, ACOX3,
PRMT9, MED1, TUSC1, SP2, HABP2, SARM1, ZNF512B, NELFB, SLC39A1, ID1, TTC12, KIF5B, CMTM7, MTRFR, MIR3650, TIMM22, MEST, MIR365A, TRIM13, UCHL5, MRPL43, CORO6, SLITRK6, YY1, PPARD,
IHH, MIDEAS, AP4B1, CDC42SE1, PDP1, CERS4, TEDC1, MTARC1, TOMM7, BCL2L2-PABPN1, HELZ, FPGS, TIGD3, PAK2, SDHAP3, CD109, GCLM, VPS26C, ZNF700, VASN, PRELID2, SNORD45B, SLC2A4, ROPN1B, LOC728743,
SNRPD3, ACYP2, NUP62CL, HSPE1-MOB4, SLC2A13, TRABD, CEP170B, MIR3189, EPM2A, APOB, BTBD19, CFL2, PRR18, ECI1, EEF1A2, SLC11A2, GPR137, CPSF1, ELK4, RAB26, GFUS, NUAK1, ACAD9, SP1, GRAMD1A,
LIPT2, SNX24, PRKAB2, JADE1, CSRNP2, CCNO, KCTD7, CPQ, THBS1, TMEM144, LRRC1, ARL8A, MPPED2, PDCD6IP, SIGIRR, SH2D4B, HES3, APOD, CTCF, MESD, MEF2A, NQO2, CCN3, RMND1, PTEN,
MAPK13, SERPINA1, UROS, INPPL1, ZNF451, SRA1, CDC73, REV1, ARRB1, GIPC2, EML6, KCNAB2, MSLNL, FOXP1, KAT2B, WAPL, WDR74, GALNT3, SEC24A, ARHGAP22, MRPS30, SH3BGR, DCPH1, SLC41A1, CHAF1A,
RIC8B, NYAP1, MRPL36, TSEN34, EXD3, UNC50, PSME2, DHRSX, FHOD1, SNORA21, TTYH3, ISG20, TRIM11, FBXL19, ACSL3, USP9X, F13A1, JMJD1C, BRD3, ABHD11, MIR3122, PAN2, AAGAB, PI4KB, NEU1,
MSANTD4, CAV1, MIR548O2, CCDC159, SGK3, SYNJ2BP, ETFDH, CHD3, SMPDL3A, MIR4442, CD9, DHX57, SPOPL, STK32C, WDR37, ARSA, MLLT10, TBC1D13, NAMPT, RMND5B, EEPD1, BFAR, CRTC2, TCAP, SPTAN1,
ANXA4, CSGALNACT1, SDC2, CSRNP1, ABCC11, DCTPP1, PLEKHH1, LYSMD4, RUBCNL, SEC61B, LOC100132735, DDB2, POLR3E, XBP1, SCRT1, FAM168A, PCGF3, H3-3B, EMC4, UBE2I, DMAC2L, MYLK3, LINC00482, SYNGR2, KCNJ11,
SYTL2, VPS26B, IFIH1, ERCC1, FBXO43, EFNA1, PPFIA1, CYP4F12, MIR762, MYLIP, CENPBD1P, STMP1, FGF13, MACC1, EWSR1, TGIF2, PFN4, NDUFB10, AKAP9, ATXN1, IGFL4, ATP11A, MRGPRD, PHF19, SIRT1,
ATP5PD, ZNF16, TOMM20L, NSMCE2, AKAP8, LRRC27, NR2F6, ZNF664-RFLNA, SUSD1, SH2B3, MAF1, BRIP1, FAM234B, NKAPP1, NBR2, NKIRAS2, HOXC10, IRF2BP2, RNF150, ZC3H6, ST3GAL1, DKFZP434J0226, PPP5C, MUC2, SESN1,
PNPLA6, LNX2, LXN, IAH1, IER2, SYBU, DOCK11, NACC1, OVOL2, MRPL18, SMAGP, HAR1A, PRKACA, CDS1, IGSF9, ADGRG6, NXPE3, NDUFAF7, CASC2, COBL, ZNF600, MAP3K20, CRNDE, WWP1, OSBPL11,
INO80, CT62, MRPL38, HEXA, RCE1, XPO1, PTGES3, FMN1, PRKCSH, MIR4470, UQCC3, DNAH14, TTC7A, SCARNA17, NDUFAF6, TSC2, PDCD6, ACTR10, NDUFAF3, SPATA2L, ATL2, KCNQ1OT1, IL27, MIR148A, C9orf43,
BLOC1S5, SLC7A5P2, ADAMTSL5, NDUFS1, RAPGEF1, SEPTIN12, C16orf95, PLEKHA7, CCDC17, SUMO3, COQ7, KIAA0319, SMPD1, TIPARP, DNMBP, SELENBP1, RARA, DNAJC21, CCN2, MIR4651, AMFR, PSMB1, BOK-AS1, MIR3150B, ACAT1,
MICOS10, MSH6, PODXL, GIN1, UCK1, ABI2, B4GALT1, MIR4658, NIPAL2, SPPL2A, AGXT, OTUB2, DOP1A, NANOS2, XPA, SNRPE, SNORA37, RCOR3, MAP3K11, TOPORS, NEDD1, MUC5B, MIR4683, MAFB, ECE1,
BOK, ZNF623, AZIN1, DCLRE1B, IKBKG, MIR2276, CHCHD1, KRT18, HCG11, BCL2L2, SPOCD1, TMEM181, ZER1, SGSM2, SOX12, TSLIG3B, ARFIP1, CCDC6, NHSL1, RPSA2, RO60, COBLL1, MIR203B, SS18, SACK1A,
TUT1, FBXL17, SERTAD3, SLC29A2, GEMIN8P4, CDC25A, PLAAT3, MXRA8, SNORD19, FBXO27, ACBD3, BCL2L13, ATRAID, PKN1, MRPS31, RPS3A, MIR3148, MRPL40, DRD1, MYO6, CDYL, ZNF681, SGTA, GDF15, TRMT10A,
APH1B, PRR15L, COG7, PDPK1, MDM4, ZNF554, DTNB, MVD, MIR4251, VEZF1, NDUFA6, IL4R, MCUR1, SNORD68, CYP1A1, MIOS, VPS35L, YPEL2, URB1, SEMA4G, CNOT11, GUSBP5, RMC1, SLC45A4, PRSS41,
LAMC1, CEP41, FAM47E-STBD1, SETDB2, RAB3IP, DNAJC1, PC, SLC26A1, CHI3L2, CCDC71, MIR3190, RABEP2, SUPT7L, PERP, ZNHIT6, UQCRC1, OSER1, TECR, NEUROG3, TRIOBP, VRK1, SPHK2, ARRDC1-AS1, MTRF1L, IQUB,
PNPLA2, AIMP2, MYO5C, SMIM7, COL26A1, DDHD2, WWC2, ESCO1, MICALL2, SNX17, ST6GALNAC4, MIR99B, CAPN2, PPP1R9A, ARPC5, ZNF76, RUSF1, JAK2, PLEKHG2, SZT2, CGRRF1, PARP4, MC1R, SLC49A3, NICOL1,
EPB41L4B, UGGT1, TJP2, MIR3944, LEKR1, PCTP, NHSL3, SNORA7A, ZNF581, VTN, TRIL, SNORD114-1, TOMM40, ABHD14A-ACY1, CDRT15P3, IFT38, LTBP1, MUC1, EXOC4, STX10, GALM
